Disease: Candidiasis, Familial, 8
Species: Rattus norvegicus
Database: Rat Genome Database disease ontology annotations
Identifier: DOID:9003552
Synonyms: CANDF8
Parent terms: is a chronic mucocutaneous candidiasis
Evidence codes: ISO sequence orthology

Genes annotated directly (1):
- Traf3ip2 (Traf3 interacting protein 2): susceptibility, ISO from OMIM
